# PMC9538974-JCB 202111137 TableS3.xlsx-AD16 EX527 Up Genes GO BP-Unnamed 87

Organism: Homo sapiens
Source: Enrichr library Rummagene signatures
Set type: gene sets mined from supplementary tables of open-access papers
Resource: https://rummagene.com/

Labelled up (19):
- AFDN (afadin, adherens junction formation factor)
- ALOX15B (arachidonate 15-lipoxygenase type B)
- ARHGAP35 (Rho GTPase activating protein 35)
- AUTS2 (activator of transcription and developmental regulator AUTS2)
- CAMK1D (calcium/calmodulin dependent protein kinase ID)
- CANT1 (calcium activated nucleotidase 1)
- CD47 (CD47 molecule)
- CNTNAP1 (contactin associated protein 1)
- EGR1 (early growth response 1)
- HCN2 (hyperpolarization activated cyclic nucleotide gated potassium and sodium channel 2)
- LDLRAP1 (low density lipoprotein receptor adaptor protein 1)
- LPAR1 (lysophosphatidic acid receptor 1)
- MATN2 (matrilin 2)
- NPC2 (NPC intracellular cholesterol transporter 2)
- PDLIM1 (PDZ and LIM domain 1)
- PERP (p53 apoptosis effector related to PMP22)
- PIP5K1C (phosphatidylinositol-4-phosphate 5-kinase type 1 gamma)
- RANBP9 (RAN binding protein 9)
- SMARCA4 (SWI/SNF related BAF chromatin remodeling complex subunit ATPase 4)

Study: PMC9538974
